# positive regulation of hair follicle cell proliferation

Organism: Bos taurus
Source: Gene Ontology annotations
Aspect: biological process
Evidence codes: IEA electronic annotation

Any process that activates or increases the rate or extent of hair follicle cell proliferation.

Genes annotated directly (1):
- FGF10 (fibroblast growth factor 10): involved in, IEA

Identifier: GO:0071338
Synonyms: up regulation of hair follicle cell proliferation; up-regulation of hair follicle cell proliferation; upregulation of hair follicle cell proliferation
Parent terms: is a positive regulation of cell population proliferation; is a regulation of hair follicle cell proliferation
Regulates: positively regulates hair follicle cell proliferation
